Rectal neoplasm
Homo sapiens, Enrichr library Rare Diseases GeneRIF Gene Lists

Set type: genes associated with a disease
Resource: https://www.ncbi.nlm.nih.gov/gene/about-generif

Genes (329):
ABCC3, ABCC4, ACAT1, AFAP1L1, AFP, AGBL4, AGTR1, AGTR2, AHR, AHSG, ALB, ALCAM, ALDH1A1, ALDH2, ANXA1, ANXA3, APAF1, APC, APOBEC3A, ARID1A, ARID4B, ASNS, ATF1, ATM, AURKA,
AXL, AZGP1, BCL2, BCLAF1, BDNF, BECN1, BIRC5, BIRC7, BRAF, BRCA2, BRMS1, BST2, CANX, CASP3, CASP8, CASR, CCNA2, CCND1, CCR6, CD274, CD34, CD44, CDH1, CDH17, CDKN1A,
CDKN1C, CDKN2A, CEACAM5, CENPI, CFLAR, CHD5, CHI3L1, CHRNA7, CIP2A, CLDN7, CPEB4, CPS1, CREB1, CREM, CRP, CSF3R, CTLA4, CTNNB1, CXCL12, CXCR4, CYBB, CYP1A1, CYP24A1, DCLK1, DEK,
DICER1, DLX1, DNAJC12, DPP4, DPYD, DROSHA, DSG3, DSN1, DUOX2, DUOXA2, ECT2, EGFR, EHMT2, EIF5A2, EN2, ENG, ENTPD1, EPHA4, ERBB2, ERCC1, ERCC2, ERG, ERMP1, ESM1, EWSR1,
EZH2, FAS, FASLG, FBXW7, FCGR2A, FCGR3A, FGB, FGFR2, FGFR4, FLI1, FLNA, FOS, FOXP3, GADD45A, GCNT1, GDF15, GFRA1, GJA1, GOLPH3, GSTM1, GSTM2, GSTP1, GSTT1, GUCY2C, H2AX,
HBA1, HIF1A, HLA-DQB1, HLA-G, HMGB1, HMGCS2, HMOX1, HOXC6, HRAS, HSD17B2, ICAM1, IFITM1, IGF1, IGF1R, IGF2, IL13, IL1B, IL1R2, IL6, INSR, IRS1, KDM4B, KEAP1, KIT, KLK3,
KRAS, KRT17, KSR1, LAPTM4B, LGALS1, LGALS3BP, LGMN, LOX, LRP6, MACC1, MAP1LC3B, MAPK1, MAPK3, MET, MGMT, MIR125B1, MIR137, MIR141, MIR143, MIR144, MIR146A, MIR148A, MIR155, MIR182, MIR183,
MIR194-1, MIR194-2, MIR194-2HG, MIR19A, MIR205, MIR20A, MIR21, MIR210, MIR221, MIR223, MIR30D, MIR31, MIR345, MIR34A, MIR377, MIR455, MIR4728, MIR497, MIR519B, MIR608, MIR625, MIRLET7A1, MKI67, MLH1, MMP1,
MMP2, MMP3, MMP7, MMP9, MSH2, MSI1, MTDH, MTHFR, MUC1, MUC21, MYC, NANOG, NAT2, NDRG1, NLRC5, NPTX2, NR0B2, NRAS, NT5E, PARP1, PAX6, PAX8, PCA3, PCK2, PCLAF,
PDCD1LG2, PDCD4, PDGFRA, PDS5A, PEBP4, PIK3CA, PIK3CB, PITX1, PLA2G2A, PLAU, PLAUR, PLG, PLK1, PLK3, POLD1, POU5F1, PPARG, PPARGC1A, PROX1, PSMB8, PTEN, PTGS2, PTK2, PTPN1, RAB3C,
RAD17, RAD51, RAF1, RAN, RASA1, RASSF1, RBBP6, RBM4, RBP1, RCC2, REG4, RELA, RETN, RHOB, RHOQ, ROCK1, RPSA, RUNX3, S100P, SATB1, SERPINB5, SERPINE1, SIRT6, SKA3, SLC6A4,
SMAD1, SMAD4, SMAD7, SMO, SNCA, SOX2, SPARC, SPARCL1, SPDEF, STAT3, STAT6, STIM1, STK11, SYNJ2, TAFAZZIN, TAS2R16, TCF7L2, TERF2, TERT, TGFA, TGFB1, TIMP1, TK1, TK2, TKTL1,
TLR4, TNF, TP53, TP53BP1, TPSAB1, TRAP1, TTTY15, TWIST1, TXN, TYMP, TYMS, UCHL5, UGT1A, UGT2B15, UMPS, USP9Y, VDR, VEGFA, VRK1, VRK2, XAF1, XIAP, XPNPEP3, XPO5, XRCC1,
XRCC2, XRCC3, YBX1, ZNF331
